Unc_4 iModulon
Mycobacterium tuberculosis H37Rv, iModulonDB, dataset modulome

Function: Uncharacterized iModulon 4
Category: Uncharacterized
Overlap with the known regulon: precision 0%, recall 0%
Method: independent component analysis of an RNA expression compendium
Expression variance explained: 0.89%

Member genes:
- Rv0061c: hypothetical protein
- mce1B (Rv0170): Mce family protein Mce1B [Secondary metabolites biosynthesis, transport, and catabolism]
- rpsL (Rv0682): 30S ribosomal protein S12 [Translation, ribosomal structure and biogenesis]
- Rv0921: resolvase [Replication, recombination and repair]
- Rv1502: hypothetical protein [Carbohydrate transport and metabolism]
- pks8 (Rv1662): polyketide synthase [Secondary metabolites biosynthesis, transport, and catabolism]
- Rv1861: transmembrane protein [Function unknown]
- mazE7 (Rv2063): antitoxin MazE7
- PPE38 (Rv2352c): PPE family protein PPE38 [Cell motility]
- Rv2520c: membrane protein [Function unknown]
- Rv2652c: prophage protein [Replication, recombination and repair]
- Rv2805: hypothetical protein [Replication, recombination and repair]
- pks15 (Rv2947c): polyketide synthase [Secondary metabolites biosynthesis, transport, and catabolism]
- Rv2975c: hypothetical protein [Function unknown]
- Rv3196A: hypothetical protein
- TB7.3 (Rv3221c): acetyl-CoA carboxylase biotin carboxyl carrier protein subunit [Energy production and conversion]
- dppC (Rv3664c): dipeptide ABC transporter permease DppC [Amino acid transport and metabolism]
- Rv3828c: resolvase [Replication, recombination and repair]
- Rv3847: hypothetical protein
- esxE (Rv3904c): ESAT-6 like protein EsxE [Function unknown]
- Rv3922c: membrane protein insertion efficiency factor [Function unknown]
- rnpA (Rv3923c): ribonuclease P protein component [Translation, ribosomal structure and biogenesis]
